Organism: Canis lupus familiaris
Source: Gene Ontology annotations
Aspect: biological process
Evidence codes: IBA biological aspect of ancestor; IEA electronic annotation

Genes annotated directly (3):
- DMC1 (DNA meiotic recombinase 1): involved in, IEA
- MEIOB: involved in, IEA
- MEIOC: involved in, IBA; IEA

Further genes annotated to more specific terms (1):
- NDC80 (NDC80 kinetochore complex component)

GO term: female meiosis I
The cell cycle process in which the first meiotic division occurs in the female germline.
Identifier: GO:0007144
Synonyms: female meiosis I nuclear division
Parent terms: is a meiosis I; is a female meiotic nuclear division
Child terms with annotated genes: spindle assembly involved in female meiosis I (1)
